Organism: Homo sapiens
Source: Enrichr library BioPlex 2017
Set type: proteins that physically interact with the named protein or belong to its complex
Resource: http://bioplex.hms.harvard.edu/

Genes (28):
- AKAP7 (A-kinase anchoring protein 7)
- CLNS1A (chloride nucleotide-sensitive channel 1A)
- COPRS (coordinator of PRMT5 and differentiation stimulator)
- GEMIN2 (gem nuclear organelle associated protein 2)
- LSM1 (LSM1 homolog, mRNA degradation associated)
- LSM10 (LSM10, U7 small nuclear RNA associated)
- LSM2 (LSM2 homolog, U6 small nuclear RNA and mRNA degradation associated)
- LSM3 (LSM3 homolog, U6 small nuclear RNA and mRNA degradation associated)
- LSM4 (LSM4 homolog, U6 small nuclear RNA and mRNA degradation associated)
- LSM5 (LSM5 homolog, U6 small nuclear RNA and mRNA degradation associated)
- LSM7 (LSM7 homolog, U6 small nuclear RNA and mRNA degradation associated)
- MEPCE (methylphosphate capping enzyme)
- NAA38 (N-alpha-acetyltransferase 38, NatC auxiliary subunit)
- PATL1 (PAT1 homolog 1, processing body mRNA decay factor)
- PRMT5 (protein arginine methyltransferase 5)
- PRPF3 (pre-mRNA processing factor 3)
- PRPF31 (pre-mRNA processing factor 31)
- PRPF4 (pre-mRNA splicing tri-snRNP complex factor PRPF4)
- RIOK1 (RIO kinase 1)
- SART3 (spliceosome associated factor 3, U4/U6 recycling protein)
- SNRPD1 (small nuclear ribonucleoprotein D1 polypeptide)
- SNRPD2 (small nuclear ribonucleoprotein D2 polypeptide)
- SNRPE (small nuclear ribonucleoprotein polypeptide E)
- SNRPN (small nuclear ribonucleoprotein polypeptide N)
- TUT1 (terminal uridylyl transferase 1, U6 snRNA-specific)
- WBP4 (WW domain binding protein 4)
- WDR77 (WD repeat domain 77)
- ZNF511 (zinc finger protein 511)

Gene set: LSM6
